Transcription factor: ATF3 (activating transcription factor 3)
Species: Homo sapiens
Database: ChEA3 tissue library, fibroblast
Content: genes co-expressed with the factor in samples of this tissue

Co-expressed genes (300):
FOSB, C11orf96, GUCY1A1, UBD, IRF8, XIRP1, OR2I1, CSRNP1, ZFHX3, STUM, TGFB3, GEM, EGR3, TSPAN7, RASD1, SLAMF8, HEY2, REPS2, LCP2, PER1, NOD2, ZIC5, LEF1, BMP8B, NR4A1,
MMP7, JUN, NR4A3, HOXC12, ENPEP, TNFAIP3, EPSTI1, PNRC1, ZFP36, DLL1, CHST15, TNFSF10, TDO2, SERPING1, BHLHE40, FMO1, CH507-42P11.8, NFATC2, SPARCL1, CD74, GBP5, DTX1, HLA-F, TSC22D3, JUNB,
XXBAC-BPG181B23.6, GARIN4, CXCL9, TNFSF11, TYMP, COL10A1, COL6A5, OLFML2B, TEX101, RNF19B, RNF144A, FMOD, CEBPB, BARX1, AFAP1L2, MMP11, XXBAC-BPG116M5.17, KIAA1217, PTGDR, GOLM1, HCAR2, IDO1, CXCL13, SNX10, GGT5,
C4A, NKD2, CXCL11, PTPRE, SH2D2A, PI15, YBX3, GBP1, PFKFB3, MMP13, LGALS9, KDM6B, RP11-44N21.2, GBP4, IGLV3-25, PKNOX2, DUSP1, TSPAN11, CCL19, CPXM1, CXXC4, CCL3, TNN, MARK2P6, SELP,
HES4, NCF4, GSC, SOCS3, KLF9, POU3F3, LONRF3, GUCY1B1, LST1, HEY1, BST2, IGLV3-1, CCR5, RP11-777B9.5, GSG1L, CYP7B1, PDPN, HLA-DRB4, CX3CL1, LGI2, SPON1, UNC5C, GBP2, C4B_2, DNAJB1,
LAMA3, FMO2, BMP8A, KIAA0040, CCN4, AC233755.1, HTRA3, CALML3, TPBGL, HSPA1A, MAFB, COL6A6, SDK1, NDRG1, NFKBIA, TNFRSF21, MYF5, NRARP, HAS1, IRF1, RP11-686D22.10, IFIH1, FZD10, HSPA6, CDH16,
EGFL6, ZMYND15, CXCL2, SASH3, TPPP3, CCR1, FOXO1, UBE2QL1, NR4A2, GJB6, JUND, CST7, ARC, KRTAP21-4P, IGHD, LAMB3, DDX60, FOS, TRIB1, TAMALIN, SLED1, KDM7A, ANO1, HERC5, RNF148,
CDH23, CEBPD, LHX8, CYTIP, MRC1, DSC3, ADAMTS4, CTSH, CYCSP41, CXCL10, GNA15, APOL1, AEBP1, HEYL, TBATA, EGR1, IFIT3, IER3, LY75-CD302, PLEKHG1, C2, TTLL5, CIMAP1B, NKX3-2, ARRDC2,
IGHV4-34, DISP2, RP11-466H18.1, RHOB, SP8, PIM1, PLXDC1, FNDC1, EGLN3, GZMB, TOMM20P2, MSX2, PPBPP1, IFNK, TSKU, MMP9, PLEK, FAT2, CD3D, SFN, C1QTNF6, LAMC2, IL10RA, NCOA7, CMTM8,
HMX1, ISM1, MTUS1, LAD1, C4B, SPRR2C, FCAMR, TP63, CCL8, HCK, MCL1, VCAM1, C3, CYSLTR2, SAMHD1, DMRT3, FCGR3A, OAS2, PDE10A, APOL6, HLA-E, CD86, ITPRIP, LDLRAD4, PLCL1,
PPP1R15A, ISG20, MAP3K8, PMAIP1, CDR1, RP3-393E18.3, IGLV2-11, OASL, IFNB1, KRT17, AXIN2, TRAJ35, KIR3DL2, SPIC, SPSB1, HSPA7, DUSP15, TNS4, HIVEP3, FEZF2, TNIP1, CCL3L3, PARP14, LY86, IGHV3-21,
NKD1, CXCR3, CADPS2, PDLIM3, NBEAP3, IGKV1-33, DBX2, PCDH19, PRDM1, RARRES2, ZNF853, HLA-DRA, NFIL3, SOCS1, AC074338.5, CHRDL2, ADAMDEC1, RP11-351O1.3, C1QA, CD8B2, TNFRSF6B, RNASE7, DSG4, DNAJA4, MX2
